Scirrhous Gastric Carcinoma
Homo sapiens, Harmonizome dataset DisGeNET Gene-Disease Associations

Link: https://www.disgenet.org/browser/0/1/0/C0857002
Set type: disease
Association: gene-disease associations curated from genetic association studies
Measurement: genetic association by data aggregation from genome-wide association and other genetic association studies

Genes (11):
MMP1, EGF, FGF7, ARAP3, TIMP1, FOXP3, ICAM2, FGFR2, DKK3, TGFB1, PTGS2
